Organism: Homo sapiens
Source: DisGeNET, all sources
Class: Finding

Score 0.1 to 0.3 (15):
ABCD1, CAPN3, POLG, RFC1, TBP, XRCC1, MFN2, POLR3A, PLD3, FLVCR1, TWNK, PIEZO2, IRF2BPL, OPA3, RNF170

Disease: Romberg's sign positive
UMLS: C0240914
